GO term: regulation of uterine smooth muscle contraction
Species: Danio rerio
Database: Gene Ontology annotations
Description: Any process that modulates the frequency, rate or extent of uterine smooth muscle contraction.
Identifier: GO:0070472
Synonyms: regulation of myometrial contraction; regulation of myometrial smooth muscle contraction; regulation of myometrium contraction
Parent terms: is a regulation of smooth muscle contraction
Regulates: regulates uterine smooth muscle contraction
Child terms with annotated genes: positive regulation of uterine smooth muscle contraction (2)
Aspect: biological process
Evidence codes: IBA biological aspect of ancestor

Genes annotated directly (1):
- setd3 (SET domain containing 3, actin histidine methyltransferase): involved in, IBA

Further genes annotated to more specific terms (2):
- oxtrb (oxytocin receptor b)
- oxtra (oxytocin receptor a)
